Organism: Homo sapiens
Source: Enrichr library Orphanet Augmented 2021
Set type: genes associated with a disease
Resource: http://www.orphadata.org/

Genes (101):
- AGR2 (anterior gradient 2, protein disulphide isomerase family member)
- ALDH3B2 (aldehyde dehydrogenase 3 family member B2)
- ATP2C2 (ATPase secretory pathway Ca2+ transporting 2)
- BICDL2 (BICD family like cargo adaptor 2)
- C1orf116 (chromosome 1 open reading frame 116)
- C1orf210 (chromosome 1 open reading frame 210)
- C6orf132 (chromosome 6 open reading frame 132)
- CALML3 (calmodulin like 3)
- CALML5 (calmodulin like 5)
- CAPN13 (calpain 13)
- CBLC (Cbl proto-oncogene C)
- CD164L2 (CD164 molecule like 2)
- CDC50B (cell division cycle 50 P4-ATPase accessory subunit B)
- CDH1 (cadherin 1)
- CDH3 (cadherin 3)
- CLDN4 (claudin 4)
- COL17A1 (collagen type XVII alpha 1 chain)
- CWH43 (cell wall biogenesis 43 C-terminal homolog)
- DDR1 (discoidin domain receptor tyrosine kinase 1)
- DUOX1 (dual oxidase 1)
- DUOXA1 (dual oxidase maturation factor 1)
- EHF (ETS homologous factor)
- ELF3 (E74 like ETS transcription factor 3)
- EPHB3 (EPH receptor B3)
- EPN3 (epsin 3)
- EPPK1 (epiplakin 1)
- ERBB2 (erb-b2 receptor tyrosine kinase 2)
- ESRP1 (epithelial splicing regulatory protein 1)
- ESRP2 (epithelial splicing regulatory protein 2)
- FAM110C (family with sequence similarity 110 member C)
- FOXN1 (forkhead box N1)
- FUT2 (fucosyltransferase 2 (H blood group))
- FUT3 (fucosyltransferase 3 (Lewis blood group))
- FXYD3 (FXYD domain containing ion transport regulator 3)
- GGT6 (gamma-glutamyltransferase 6)
- GJB3 (gap junction protein beta 3)
- GJB4 (gap junction protein beta 4)
- GPRIN2 (G protein regulated inducer of neurite outgrowth 2)
- GRHL2 (grainyhead like transcription factor 2)
- GRHL3 (grainyhead like transcription factor 3)
- HS3ST6 (heparan sulfate-glucosamine 3-sulfotransferase 6)
- IGSF9 (immunoglobulin superfamily member 9)
- IL20RA (interleukin 20 receptor subunit alpha)
- IRF6 (interferon regulatory factor 6)
- ITGB6 (integrin subunit beta 6)
- KLK11 (kallikrein related peptidase 11)
- KRT15 (keratin 15)
- KRT5 (keratin 5)
- KRT6A (keratin 6A)
- KRT6B (keratin 6B)
- LAD1 (ladinin 1)
- LGALS7 (galectin 7)
- LGALS7B (galectin 7B)
- LRATD1 (LRAT domain containing 1)
- LY6D (lymphocyte antigen 6 family member D)
- MAB21L4 (mab-21 like 4)
- MYH14 (myosin heavy chain 14)
- MYO5B (myosin VB)
- NECTIN4 (nectin cell adhesion molecule 4)
- OVOL1 (ovo like transcriptional repressor 1)
- OVOL2 (ovo like zinc finger 2)
- PKP1 (plakophilin 1)
- PLA2G4F (phospholipase A2 group IVF)
- PLEKHG6 (pleckstrin homology and RhoGEF domain containing G6)
- POF1B (POF1B actin binding protein)
- PPL (periplakin)
- PROM2 (prominin 2)
- PRR15L (proline rich 15 like)
- PRSS22 (serine protease 22)
- PRSS8 (serine protease 8)
- RAB25 (RAB25, member RAS oncogene family)
- RASSF10 (Ras association domain family member 10)
- RBBP8NL (RBBP8 N-terminal like)
- S100A14 (S100 calcium binding protein A14)
- SACK1B (scaffolding CK1 anchoring protein B)
- SACK1E (scaffolding CK1 anchoring protein E)
- SACK1F (scaffolding CK1 anchoring protein F)
- SCNN1B (sodium channel epithelial 1 subunit beta)
- SERPINB13 (serpin family B member 13)
- SERPINB5 (serpin family B member 5)
- SLC5A1 (solute carrier family 5 member 1)
- SLURP1 (secreted LY6/PLAUR domain containing 1)
- SOWAHB (sosondowah ankyrin repeat domain family member B)
- SPINK5 (serine peptidase inhibitor Kazal type 5)
- SPRR1B (small proline rich protein 1B)
- STX19 (syntaxin 19)
- SULT2B1 (sulfotransferase family 2B member 1)
- SYT8 (synaptotagmin 8)
- TACSTD2 (tumor associated calcium signal transducer 2)
- TMC4 (transmembrane channel like 4)
- TMEM125 (transmembrane protein 125)
- TMEM184A (transmembrane protein 184A)
- TMEM61 (transmembrane protein 61)
- TP53AIP1 (tumor protein p53 regulated apoptosis inducing protein 1)
- TRIM29 (tripartite motif containing 29)
- TTC39A (tetratricopeptide repeat domain 39A)
- VTCN1 (V-set domain containing T cell activation inhibitor 1)
- WFDC5 (WAP four-disulfide core domain 5)
- WNT4 (Wnt family member 4)
- ZBTB7C (zinc finger and BTB domain containing 7C)
- ZNF750 (zinc finger protein 750)

Set: Mullerian aplasia and hyperandrogenism ORPHA:247768
